Organism: Rattus norvegicus
Source: Rat Genome Database Pathway Ontology annotations
Evidence codes: IMP mutant phenotype; ISO sequence orthology

Genes annotated directly (1):
- Myh9 (myosin, heavy chain 9): IMP PMID:20068007

Genes annotated directly: ISO from SMPDB (11):
- Adcy2 (adenylate cyclase 2)
- Cga (glycoprotein hormones, alpha polypeptide)
- Creb1 (cAMP responsive element binding protein 1)
- Esr1 (estrogen receptor 1)
- Fshb (follicle stimulating hormone subunit beta)
- Fshr (follicle stimulating hormone receptor)
- Gnas (GNAS complex locus)
- Gnb1 (G protein subunit beta 1)
- Gng12 (G protein subunit gamma 12)
- Ppp1ca (protein phosphatase 1 catalytic subunit alpha)
- Prkacb (protein kinase cAMP-activated catalytic subunit beta)

Pathway: follicle-stimulating hormone signaling pathway
Follicle-stimulating hormone signaling is important for the normal development and function of the ovaries and testes. It acts synergistically with the lutenizing hormone.
Identifier: PW:0001071
Synonyms: FSH signaling pathway
Parent terms: is a peptide and protein hormone signaling pathway
